SHFL (Homo sapiens): relations recorded in curated interaction databases

SHFL interacts with ADAMTSL4 (IntAct/BioGRID) [PMID 25416956, 32296183]; AIP (BioGRID) [PMID 33961781]; APOBEC3D (BioGRID) [PMID 33961781]; BMI1 (IntAct) [PMID 34316702]; BRCA1 (BioGRID) [PMID 32290274]; CADPS (BioGRID) [PMID 25416956]; CARNMT1 (BioGRID) [PMID 33961781]; CCDC136 (IntAct/BioGRID) [PMID 25416956, 32296183]; CCNDBP1 (IntAct/BioGRID) [PMID 32296183]; CCZ1 (BioGRID) [PMID 33961781]; CCZ1B (BioGRID) [PMID 33961781]; CENPB (BioGRID) [PMID 33961781]; CSNK1D (BioGRID) [PMID 33961781]; CYSRT1 (IntAct/BioGRID) [PMID 32296183]; DMWD (IntAct) [PMID 32814053]; DRICH1 (IntAct/BioGRID) [PMID 25416956, 32296183]; DTNBP1 (IntAct/BioGRID) [PMID 25416956]; DVL3 (IntAct/BioGRID) [PMID 32296183]; ECT2 (BioGRID) [PMID 31586073]; ERI1 (BioGRID) [PMID 35831314]; ESR2 (BioGRID) [PMID 29509190]; FHL5 (IntAct/BioGRID) [PMID 32296183]; GRN (IntAct) [PMID 32814053]; HNF4A (BIND) [PMID 14988562]; HSF2BP (IntAct/BioGRID) [PMID 32296183].
SHFL interacts with HSPB1 (IntAct) [PMID 32814053]; IKZF1 (IntAct/BioGRID) [PMID 25416956]; INCA1 (IntAct/BioGRID) [PMID 32296183]; KIF1B (IntAct) [PMID 32814053]; KLF15 (IntAct/BioGRID) [PMID 32296183]; KRT31 (IntAct/BioGRID) [PMID 32296183]; KRT40 (IntAct/BioGRID) [PMID 25416956, 32296183]; KRTAP1-1 (IntAct/BioGRID) [PMID 32296183]; KRTAP1-3 (IntAct/BioGRID) [PMID 32296183]; KRTAP1-5 (IntAct/BioGRID) [PMID 32296183]; KRTAP10-1 (BioGRID) [PMID 25416956]; KRTAP10-3 (BioGRID) [PMID 25416956]; KRTAP10-5 (IntAct/BioGRID) [PMID 25416956, 32296183]; KRTAP10-7 (IntAct/BioGRID) [PMID 25416956, 32296183]; KRTAP10-8 (IntAct/BioGRID) [PMID 25416956, 32296183]; KRTAP10-9 (IntAct/BioGRID) [PMID 25416956, 32296183]; KRTAP12-3 (IntAct/BioGRID) [PMID 32296183]; KRTAP17-1 (IntAct/BioGRID) [PMID 32296183]; KRTAP2-3 (IntAct/BioGRID) [PMID 25416956, 32296183]; KRTAP2-4 (IntAct/BioGRID) [PMID 25416956, 32296183]; KRTAP4-11 (IntAct/BioGRID) [PMID 32296183]; KRTAP4-12 (IntAct/BioGRID) [PMID 25416956, 32296183]; KRTAP4-2 (IntAct/BioGRID) [PMID 25416956]; KRTAP4-4 (IntAct/BioGRID) [PMID 32296183]; KRTAP4-5 (IntAct/BioGRID) [PMID 32296183].
SHFL interacts with KRTAP5-7 (IntAct/BioGRID) [PMID 32296183]; KRTAP5-9 (IntAct/BioGRID) [PMID 25416956, 32296183]; KRTAP9-2 (IntAct/BioGRID) [PMID 25416956, 32296183]; KRTAP9-3 (IntAct/BioGRID) [PMID 32296183]; LARP1 (BioGRID) [PMID 35831314]; LNX1 (IntAct/BioGRID) [PMID 32296183]; LURAP1 (IntAct/BioGRID) [PMID 32296183]; LZTS2 (IntAct/BioGRID) [PMID 25416956]; MAGEA1 (IntAct/BioGRID) [PMID 25416956]; MDFI (IntAct/BioGRID) [PMID 25416956, 32296183]; MEOX2 (IntAct/BioGRID) [PMID 25416956, 32296183]; MID1 (BioGRID) [PMID 33961781]; MID2 (IntAct/BioGRID) [PMID 25416956]; MTUS2 (IntAct/BioGRID) [PMID 25416956, 32296183]; MYC (BioGRID) [PMID 35013218]; NBPF19 (BioGRID) [PMID 32296183]; NMD3 (BioGRID) [PMID 33961781]; NOTCH2NLA (IntAct/BioGRID) [PMID 25416956, 32296183]; NOTCH2NLC (IntAct) [PMID 32296183]; OCIAD2 (IntAct/BioGRID) [PMID 30021884]; PCSK5 (IntAct/BioGRID) [PMID 32296183]; PDE4DIP (IntAct/BioGRID) [PMID 25416956]; PICK1 (IntAct/BioGRID) [PMID 32296183]; PPP2R5A (IntAct/BioGRID) [PMID 32296183]; PRKCQ (BioGRID) [PMID 33961781].
SHFL interacts with RAF1 (BioGRID) [PMID 36244648]; RBCK1 (BioGRID) [PMID 33961781]; RNF11 (IntAct) [PMID 32814053]; RNF187 (BioGRID) [PMID 33961781]; RNF31 (BioGRID) [PMID 33961781]; SOX2 (BioGRID) [PMID 34732716]; SPRED1 (IntAct) [PMID 32814053]; SPRY2 (IntAct/BioGRID) [PMID 25416956]; SSX2IP (IntAct/BioGRID) [PMID 25416956, 32296183]; TCF4 (IntAct/BioGRID) [PMID 25416956]; TENM4 (IntAct/BioGRID) [PMID 32296183]; TERF1 (IntAct/BioGRID) [PMID 21044950]; TLE5 (IntAct/BioGRID) [PMID 32296183]; TNS2 (IntAct/BioGRID) [PMID 25416956, 25814554]; TRAF1 (IntAct/BioGRID) [PMID 25416956, 32296183]; TRIB3 (IntAct/BioGRID) [PMID 32296183]; TRIM42 (IntAct/BioGRID) [PMID 32296183]; TRIM55 (IntAct/BioGRID) [PMID 31391242]; TRIM63 (IntAct/BioGRID) [PMID 31391242]; TRIP6 (BioGRID) [PMID 33961781]; UBR1 (BioGRID) [PMID 33961781]; UBR3 (BioGRID) [PMID 33961781]; UHRF1 (BioGRID) [PMID 33961781]; VWC2 (IntAct/BioGRID) [PMID 32296183]; WDFY1 (BioGRID) [PMID 33961781].
SHFL interacts with WFS1 (IntAct) [PMID 32814053]; ZBTB10 (BioGRID) [PMID 33961781]; ZNF835 (IntAct/BioGRID) [PMID 32296183].
SHFL is in a complex with LARP1 (CORUM) [PMID 26735137]; PABPC1 (CORUM) [PMID 26735137].